Organism: Caenorhabditis elegans
Source: Alliance of Genome Resources curated wild-type expression

Genes expressed here (3):
- elt-6 (Transcription factor elt-6): (Nematoda Life Stage, in situ reporter) PMID:11532911
- egl-18 (Putative transcription factor egl-18): (Nematoda Life Stage, in situ reporter) PMID:11532911
- ten-1 (EGF-like domain-containing protein;Teneurin-1;Tox-GHH domain-containing protein): (Nematoda Life Stage, in situ reporter) PMID:15936327

Structure: ABplpaappa
embryonic cell
Identifier: WBbt:0006670
Parent terms: is a embryonic cell
